# GTF2A2

Organism: Homo sapiens
Source: miEAA, miRTarBase mature

microRNAs (1):
- hsa-miR-26b-5p
